GO term: TFIIB-class transcription factor binding
Species: Homo sapiens
Database: Gene Ontology annotations
Description: Binding to a general RNA polymerase II transcription factor of the TFIIB class, one of the factors involved in formation of the preinitiation complex (PIC) by RNA polymerase II.
Identifier: GO:0001093
Parent terms: is a RNA polymerase II general transcription initiation factor binding
Aspect: molecular function
Evidence codes: IEA electronic annotation; IPI physical interaction; ISS sequence or structural similarity

Genes annotated directly (4):
- ESR1 (estrogen receptor 1): enables, IPI with ESR1 PMID:9841876
- FOXF2 (forkhead box F2): enables, IPI with GTF2B PMID:9722567
- TBP (TATA-box binding protein): enables, IPI with GTF2B PMID:9841876
- TCF4 (transcription factor 4): enables, IEA; ISS PMID:8978694
